GO term: ganglioside catabolic process
Species: Danio rerio
Database: Gene Ontology annotations
Description: The chemical reactions and pathways resulting in the breakdown of ganglioside, a ceramide oligosaccharide carrying, in addition to other sugar residues, one or more sialic residues.
Identifier: GO:0006689
Synonyms: ganglioside breakdown; ganglioside catabolism; ganglioside degradation
Parent terms: is a ganglioside metabolic process; is a glycosphingolipid catabolic process; is a ceramide catabolic process
Aspect: biological process
Evidence codes: IBA biological aspect of ancestor

Genes annotated directly (1):
- neu3.5 (sialidase 3 (membrane sialidase), tandem duplicate 5): involved in, IBA
